# SARS perturbation; 431 Up Genes from GEN3VA; Human airway epithelium (HAE) cells; Accession: GSE47961 Platform: GPL6480; Entry 5

Organism: Homo sapiens
Source: Enrichr library COVID-19 Related Gene Sets 2021
Set type: gene sets from coronavirus studies: infection signatures, host interactors and screen hits
Resource: https://maayanlab.cloud/covid19/

Genes (371):
SOX10, P2RY8, OAS1, IFIT3, SLC35F1, HERC6, FASLG, WFDC11, FCRL2, HMGCS2, IFI44, PML, CD38, CSF3, CCDC116, HTR2B, OR10G8, RASGRP4, DDIT3, ESPNL, CD55, SLC13A5, LRRC4B, RSAD2, LAG3,
BEST1, IFI35, IFIT1, PTPRR, LIF, XIRP2, USP18, XAF1, CXCL11, HHIP, IFNL1, KRT6A, THEMIS2, SAA2, IFITM1, RIGI, NT5C3A, ADAM21, HDAC9, APOBEC3B, PCDHGC4, RASGRP3, CCSER1, CHRNB3, NR1D1,
TAP1, PGPEP1L, DUOX2, GABRB2, ACE2, GPR52, SAMD9, DRP2, PYGM, SPRR2D, SIX3, PLA2G4F, MAFF, SLCO5A1, IFIT2, RPL3L, LAMP3, PRR21, NPFFR2, OR1D5, PAPPA, CUBN, LCE4A, SLC15A3, OLFM1,
NR4A1, TNFAIP3, BEST2, CD68, CCL5, PPP1R14A, HOXD13, JUNB, CGA, HLA-A, TRIM14, OR10A2, HLA-F, ICAM2, ZBP1, EREG, RGR, IRF9, RTP4, APOL1, F11, SLC25A28, EPHA8, SASH3, IL20,
STAT2, KRTAP9-2, MEIOB, ZBTB47, TRIM21, BACH2, LST1, PNPT1, PSMB8, CD5, SPRR3, AARD, BATF2, MUC13, MS4A15, PLXNA4, HSPA6, DUSP5, AMDHD1, OAS2, WFDC9, GEM, GALR2, SLC6A14, IL2RG,
ALPK3, OAS3, GDF15, PBOV1, TOR1B, RASD1, RBM11, EIF2AK2, IFNB1, DUOXA2, DCT, GBP5, GMPR, PI15, IL18BP, SLC17A3, GRM8, ISG15, TRIB3, INSM2, ISG20, KRT6B, CSRNP1, WNT2B, IFITM3,
CT55, SPRR1B, CLDN19, HSFX1, PRKG1, SLC6A4, CEACAM1, DKK4, STAT1, MAS1L, GBP4, IFIT5, LAIR1, PNPLA5, PSG7, ADAM8, HAP1, RGS1, GOLGA6L6, PCDHA8, IL12B, PRTG, LAP3, SERPINB2, TNFSF13B,
GPR50, BST2, HSH2D, IFNA5, MN1, CASQ1, TAGAP, LAMP5, DTX3L, CXCL9, ADRA1B, EDAR, TNFAIP6, ASIP, KRTAP12-2, CCRL2, IFI27, COX4I2, MX1, PARP12, SERPING1, ESX1, IFNL2, EDN2, BPIFB4,
LCE2B, SPDYA, CREB5, DRD3, ZNRF4, ARL14, ZFP36, TLN1, CDH9, COL14A1, SAA1, RENBP, AIM2, NUPR1, PPM1K, GJD2, PARVG, CACNA1S, PLSCR2, CD84, CD300E, HLA-E, GPR63, DUSP2, SLC22A6,
EDN1, IL33R, PMAIP1, HTR1D, FXYD7, STAB2, TRIML2, AKAP7, GABRA1, SP110, CACNG5, CXCL13, SDR9C7, OR2B6, IRF7, THSD7B, FANCA, TDRD7, WNT1, SECTM1, DHX58, APLNR, TMEM140, PLA2G4C, IFI6,
THSD7A, PTPRH, DDX60L, PDE4B, CAPN14, HMGB4, NPTX2, IFI30, POU4F2, FBXO39, IL1RN, GKN1, MX2, SLCO4A1, SPDEF, IFNL3, EGR1, AMPD1, TRIM31, PSMB9, ANGPTL4, PARP9, MIDN, OASL, PTX3,
TNFSF14, SEMA3B, KRT35, TEX19, GPR173, PIK3AP1, NCR2, ZDHHC19, GATA2, HLA-B, STAC, GPR17, FADS2, PTPN22, IER3, FCGR2A, VNN3P, INHBE, KCNQ4, MEGF10, MAGEC1, LGALS9, JUN, ATF3, SLC10A1,
PNCK, TACR3, KLHDC7B, PLAUR, ETV7, FOSB, ANKRD7, MYO16, S100Z, EPSTI1, IDO1, LCP2, IL4I1, IER2, CFB, HSD11B1, HS3ST2, TXK, PARP14, THPO, HERC5, FOS, IFITM2, IL6, PAEP,
GBP1, UBE2L6, HK3, NCOA7, HAND1, APBB1IP, PCDHGC5, MLKL, CD274, TYMP, UPK1A, PRODH2, EGR4, CEP85, OR3A3, CCR8, IL1RAPL2, DUSP1, SH3TC2, SCUBE3, CLDN10, OR8D1, KLK7, CXCL2, OR51G1,
IFI44L, IFIH1, TRIM22, P2RY6, HPD, MBD3L1, SAMD9L, NMI, PLSCR1, HUNK, OR2W1, CCDC179, KRTAP4-6, ART3, CXCL10, KRT24, DDX60, GAGE7, APOBEC3A, CXCL3, CXCL12

Study: GSE47961
